Relations of Homo sapiens HERPUD1 in MSigDB transcription factor motif sets, through Pathway Commons

HERPUD1 has its expression controlled by ATF2; CREB1; DDIT3; FOXC1; HLF; LEF1; MAZ; MYC; NFIL3.